# KDM5D

Organism: Homo sapiens
Source: miEAA, TransmiR Transcription factors precursor

microRNAs (31):
hsa-mir-626, hsa-mir-1278, hsa-mir-6846, hsa-mir-6502, hsa-mir-4715, hsa-mir-1306, hsa-mir-3648-2, hsa-mir-4519, hsa-mir-762, hsa-mir-554, hsa-let-7i, hsa-mir-340, hsa-mir-6876, hsa-mir-3940, hsa-mir-640, hsa-mir-4485, hsa-mir-6070, hsa-mir-12130, hsa-mir-1203, hsa-mir-3146, hsa-mir-10396a, hsa-mir-21, hsa-mir-4667, hsa-mir-4727, hsa-mir-6512,
hsa-mir-10525, hsa-mir-619, hsa-mir-3618, hsa-mir-663a, hsa-mir-548ar, hsa-mir-6780a
